# Potocki-Lupski syndrome

Organism: Mus musculus
Source: Rat Genome Database disease ontology annotations
Evidence codes: IAGP association of genotype and phenotype; ISO sequence orthology

A chromosomal duplication syndrome characterized by hypotonia, failure to thrive, mental retardation, pervasive developmental disorders and congenital anomalies that has material basis in contiguous gene syndrome caused by duplication of chromosome 17p11.2.

Genes annotated directly (2):
- Rai1 (retinoic acid induced 1): IAGP from MouseDO; ISO from CTD PMID:17517686
- Flcn (folliculin): ISO from CTD; ISO from ClinVar PMID:12204536

Identifier: DOID:0060853
Synonyms: 17p11.2 microduplication syndrome; chromosome 17p11.2 duplication syndrome; chromosome 17, trisomy 17p11 2; duplication 17p11.2 syndrome; duplication 17p11 2; Potocki-Lupski syndrome (dup(17)(p11.2p11.2))
Parent terms: is a Trisomy; is a Multiple Abnormalities
